Transcription factor: ZNF442 (zinc finger protein 442)
Species: Homo sapiens
Database: DoRothEA, low-confidence levels D and E
Confidence scale: A (highest, curated) to E (lowest, predicted from motifs or co-expression)

Confidence E, positive mode of regulation (30):
- ARRDC3 (arrestin domain containing 3)
- RRP8 (ribosomal RNA processing 8)
- ZNF788P (zinc finger family member 788, pseudogene)
- TMEM260 (transmembrane protein 260)
- HMGN2 (high mobility group nucleosomal binding domain 2)
- ANP32A (acidic nuclear phosphoprotein 32 family member A)
- ZNF563 (zinc finger protein 563)
- ZNF665 (zinc finger protein 665)
- DDX55 (DEAD-box helicase 55)
- ZNF433 (zinc finger protein 433)
- ZNF844 (zinc finger protein 844)
- CHLSN (cholesin)
- XPO1 (exportin 1)
- OGA (O-GlcNAcase)
- GPCPD1 (glycerophosphocholine phosphodiesterase 1)
- ZNF484 (zinc finger protein 484)
- GABPB2 (GA binding protein transcription factor subunit beta 2)
- ZNF548 (zinc finger protein 548)
- SLC16A14 (solute carrier family 16 member 14)
- RBM14 (RNA binding motif protein 14)
- ZNF627 (zinc finger protein 627)
- HMGN1 (high mobility group nucleosome binding domain 1)
- HMGB2 (high mobility group box 2)
- TUBE1 (tubulin epsilon 1)
- ZNF44 (zinc finger protein 44)
- TGDS (TDP-glucose 4,6-dehydratase)
- ODC1 (ornithine decarboxylase 1)
- ZNF841 (zinc finger protein 841)
- GIN1 (gypsy retrotransposon integrase 1)
- ZNF512 (zinc finger protein 512)
